# syndromic X-linked intellectual developmental disorder Bain type

Organism: Mus musculus
Source: Alliance of Genome Resources disease annotations
Evidence codes: IEA electronic annotation; TAS traceable author statement

A syndromic X-linked syndromic intellectual disability characterized by delayed psychomotor development, impaired intellectual development with behavioral abnormalities, and musculoskeletal and growth abnormalities that has material basis in heterozygous mutation in the HNRNPH2 gene on chromosome Xq22.1.

Associated genes (1):
- Hnrnph2 (heterogeneous nuclear ribonucleoprotein H2): implicated, TAS (Hnrnph2<em2Jpat>) PMID:37463454; TAS (Hnrnph2<em1Jpat>) PMID:37463454 | implicated via orthology, IEA based on HNRNPH2 (Hsa)

Identifier: DOID:0070538
Synonyms: Bain type of X-linked syndromic mental retardation; HNRNPH2-related neurodevelopmental disorder; HNRNPH2-RNDD; INTELLECTUAL DISABILITY, X-LINKED, SYNDROMIC, BAIN TYPE; Mental Retardation, X-linked, Syndrome, Bain Type; MRXSB
Parent terms: is a syndromic X-linked intellectual disability
